Organism: Mus musculus
Source: Gene Ontology annotations
Aspect: molecular function
Evidence codes: IDA direct assay; IEA electronic annotation; IMP mutant phenotype; ISO sequence orthology; ISS sequence or structural similarity

Genes annotated directly (7):
- Usp51 (ubiquitin specific protease 51): enables, ISS; IEA; ISO
- Usp7 (ubiquitin specific peptidase 7): enables, IDA PMID:39868537
- Usp22 (ubiquitin specific peptidase 22): enables, IEA; ISO
- Usp16 (ubiquitin specific peptidase 16): enables, IMP PMID:24034696; ISS; IEA; ISO
- Bap1 (Brca1 associated protein 1): enables, IEA; ISO
- Mysm1 (myb-like, SWIRM and MPN domains 1): enables, ISS; IEA; ISO
- Usp3 (ubiquitin specific peptidase 3): enables, IEA; ISO

GO term: histone H2A deubiquitinase activity
A histone deubiquitinase that cleaves ubiquitin from a histone H2A protein to which it is conjugated.
Identifier: GO:0140950
Parent terms: is a histone deubiquitinase activity
